Organism: Homo sapiens
Source: Enrichr library PFOCR Pathways 2023
Set type: genes read from a pathway figure of a published paper
Resource: https://pfocr.wikipathways.org/

Genes (16):
KLF4, FGF6, TRIO, RELB, GSK3B, SRF, TEF, SMAD4, NFATC2, CDC42, PTGFR, KLF2, SP1, GHR, VASP, SRC

Gene list: PMC3724417 F2
Study: PMC3724417
